Organism: Homo sapiens
Source: MSigDB 2026.2.Hs, GO cellular component

Members (179):
ADORA2A, BBLN, BCAS3, BFSP1, BFSP2, CARMIL2, CASP14, CLDN11, CLIP1, CSNK1A1, DES, DISC1, DLGAP2, DMD, DSP, DST, DYRK1A, EIF6, EPPK1, EVPL, FBF1, GFAP, GJA1, GPER1, HLA-DRB1,
HTR2A, INA, JUP, KATNAL2, KRT1, KRT10, KRT12, KRT13, KRT14, KRT15, KRT16, KRT17, KRT18, KRT19, KRT2, KRT20, KRT23, KRT24, KRT25, KRT26, KRT27, KRT28, KRT3, KRT31, KRT32,
KRT33A, KRT33B, KRT34, KRT35, KRT36, KRT37, KRT38, KRT39, KRT4, KRT40, KRT5, KRT6A, KRT6B, KRT6C, KRT7, KRT71, KRT72, KRT73, KRT74, KRT75, KRT76, KRT77, KRT78, KRT79, KRT8,
KRT80, KRT81, KRT82, KRT83, KRT84, KRT85, KRT86, KRT87P, KRT9, KRTAP1-1, KRTAP1-3, KRTAP1-4, KRTAP1-5, KRTAP10-1, KRTAP10-10, KRTAP10-11, KRTAP10-12, KRTAP10-2, KRTAP10-3, KRTAP10-4, KRTAP10-5, KRTAP10-6, KRTAP10-7, KRTAP10-8, KRTAP10-9,
KRTAP11-1, KRTAP12-1, KRTAP13-1, KRTAP13-2, KRTAP16-1, KRTAP2-1, KRTAP2-3, KRTAP2-4, KRTAP24-1, KRTAP25-1, KRTAP26-1, KRTAP27-1, KRTAP29-1, KRTAP3-1, KRTAP3-2, KRTAP3-3, KRTAP4-1, KRTAP4-11, KRTAP4-12, KRTAP4-16, KRTAP4-2, KRTAP4-3, KRTAP4-4, KRTAP4-5, KRTAP4-6,
KRTAP4-8, KRTAP4-9, KRTAP5-11, KRTAP9-2, KRTAP9-3, KRTAP9-4, KRTAP9-6, KRTAP9-7, KRTAP9-9, LDLRAP1, LMNA, LMNB1, LMNTD2, LYLDT1, MACF1, MICAL1, MNS1, NARF, NAV2, NCKIPSD, NDEL1, NEFH, NEFL, NEFM, NES,
NRP1, PADI6, PKN2, PKP1, PKP2, PLEC, PNN, PPL, PRKCE, PRPH, RAD51, RTN2, S100A8, S100A9, SACK1H, SESTD1, SHANK2, SLC1A4, SYNC, SYNE2, SYNM, TCHP, TLK2, TTC4, UPP2,
VIM, VMAC, ZBTB35, ZNF774

Gene set: GOCC_INTERMEDIATE_FILAMENT_CYTOSKELETON
intermediate filament cytoskeleton
Exact source: GO:0045111
